# transmitter-gated monoatomic ion channel activity involved in regulation of postsynaptic membrane potential (GO:1904315)

Organism: Mus musculus
Source: miEAA, GO Annotations indirect mature

microRNAs (131):
mmu-miR-669m-5p, mmu-miR-574-5p, mmu-miR-19b-3p, mmu-miR-669f-3p, mmu-miR-145a-5p, mmu-miR-302b-3p, mmu-miR-669n, mmu-miR-295-3p, mmu-miR-122-5p, mmu-miR-466c-3p, mmu-miR-344c-3p, mmu-miR-466n-3p, mmu-miR-466h-5p, mmu-miR-466e-5p, mmu-miR-294-3p, mmu-miR-297b-3p, mmu-miR-344-3p, mmu-miR-466k, mmu-miR-467f, mmu-miR-7b-5p, mmu-miR-5127, mmu-miR-493-3p, mmu-miR-669m-3p, mmu-miR-24-3p, mmu-miR-3961,
mmu-miR-466d-5p, mmu-miR-150-5p, mmu-miR-9-5p, mmu-miR-3087-3p, mmu-miR-34b-5p, mmu-miR-466a-5p, mmu-miR-466f-3p, mmu-miR-3471, mmu-miR-99a-5p, mmu-miR-30e-5p, mmu-miR-3082-3p, mmu-miR-130a-3p, mmu-miR-105, mmu-miR-100-5p, mmu-miR-181a-5p, mmu-miR-1927, mmu-miR-223-3p, mmu-miR-509-5p, mmu-miR-466d-3p, mmu-miR-3110-5p, mmu-miR-672-3p, mmu-miR-466b-3p, mmu-miR-3969, mmu-miR-451a, mmu-miR-466i-5p,
mmu-miR-539-5p, mmu-miR-216a-5p, mmu-miR-1971, mmu-miR-466n-5p, mmu-miR-302a-3p, mmu-miR-339-5p, mmu-miR-5112, mmu-miR-329-3p, mmu-miR-466m-3p, mmu-miR-194-5p, mmu-miR-3470b, mmu-miR-301a-3p, mmu-miR-148a-3p, mmu-miR-758-3p, mmu-miR-216b-5p, mmu-miR-17-5p, mmu-miR-362-3p, mmu-miR-139-5p, mmu-miR-466i-3p, mmu-miR-1b-5p, mmu-miR-26a-5p, mmu-miR-425-5p, mmu-miR-5133, mmu-miR-710, mmu-miR-129-5p,
mmu-miR-3103-3p, mmu-miR-149-5p, mmu-miR-3106-5p, mmu-miR-466o-3p, mmu-miR-1187, mmu-miR-301b-3p, mmu-miR-302d-3p, mmu-miR-466p-3p, mmu-miR-669c-3p, mmu-let-7b-5p, mmu-miR-466l-5p, mmu-miR-686, mmu-miR-466q, mmu-miR-5114, mmu-miR-15a-5p, mmu-miR-1981-5p, mmu-miR-96-5p, mmu-miR-677-5p, mmu-miR-706, mmu-miR-19a-3p, mmu-miR-466a-3p, mmu-miR-546, mmu-miR-204-5p, mmu-miR-466p-5p, mmu-miR-297b-5p,
mmu-miR-99b-5p, mmu-miR-3473c, mmu-miR-128-3p, mmu-miR-3475-3p, mmu-miR-1958, mmu-miR-291a-3p, mmu-miR-130b-3p, mmu-miR-297a-5p, mmu-miR-324-3p, mmu-miR-466e-3p, mmu-miR-5125, mmu-miR-297c-5p, mmu-miR-760-5p, mmu-miR-152-3p, mmu-miR-466m-5p, mmu-miR-1960, mmu-miR-203-5p, mmu-miR-5101, mmu-miR-125b-2-3p, mmu-miR-541-5p, mmu-miR-376c-3p, mmu-miR-592-5p, mmu-miR-466j, mmu-miR-148b-3p, mmu-miR-676-3p,
mmu-miR-182-5p, mmu-miR-467g, mmu-miR-878-5p, mmu-miR-340-5p, mmu-miR-136-5p, mmu-miR-3089-5p
